Organism: Homo sapiens
Source: Harmonizome dataset GeneRIF Biological Term Annotations
Set type: biological term
Association: gene-biological term associations from literature-supported statements describing functions of genes
Measurement: association by literature curation

Genes (44):
- ERBB4 (erb-b2 receptor tyrosine kinase 4)
- PRP4K (pre-mRNA processing factor kinase PRP4K)
- NCOR2 (nuclear receptor corepressor 2)
- SMAD4 (SMAD family member 4)
- CBFA2T3 (CBFA2/RUNX1 partner transcriptional co-repressor 3)
- GPS2 (G protein pathway suppressor 2)
- CHD1 (chromodomain helicase DNA binding protein 1)
- ETV6 (ETS variant transcription factor 6)
- THRB (thyroid hormone receptor beta)
- VDR (vitamin D receptor)
- NR1D1 (nuclear receptor subfamily 1 group D member 1)
- NFKB1 (nuclear factor kappa B subunit 1)
- KAT5 (lysine acetyltransferase 5)
- ZBTB7A (zinc finger and BTB domain containing 7A)
- CORO2A (coronin 2A)
- PPARD (peroxisome proliferator activated receptor delta)
- PPARG (peroxisome proliferator activated receptor gamma)
- RUNX1T1 (RUNX1 partner transcriptional co-repressor 1)
- SIAH2 (siah E3 ubiquitin protein ligase 2)
- NCOR1 (nuclear receptor corepressor 1)
- NR3C1 (nuclear receptor subfamily 3 group C member 1)
- THRA (thyroid hormone receptor alpha)
- ESR2 (estrogen receptor 2)
- MECP2 (methyl-CpG binding protein 2)
- RBPJ (recombination signal binding protein for immunoglobulin kappa J region)
- SIN3B (SIN3 transcription regulator family member B)
- TSHB (thyroid stimulating hormone subunit beta)
- CREBBP (CREB binding lysine acetyltransferase)
- AR (androgen receptor)
- CBFA2T2 (CBFA2/RUNX1 partner transcriptional co-repressor 2)
- NR5A2 (nuclear receptor subfamily 5 group A member 2)
- SLIRP (SRA stem-loop interacting RNA binding protein)
- NR1H3 (nuclear receptor subfamily 1 group H member 3)
- EP300 (EP300 lysine acetyltransferase)
- SAFB (scaffold attachment factor B)
- ESR1 (estrogen receptor 1)
- RXRA (retinoid X receptor alpha)
- CTNNB1 (catenin beta 1)
- TGFB1 (transforming growth factor beta 1)
- NR1H2 (nuclear receptor subfamily 1 group H member 2)
- DACH1 (dachshund family transcription factor 1)
- SUMO1 (small ubiquitin like modifier 1)
- ZMYND11 (zinc finger MYND-type containing 11)
- RUNX1 (RUNX family transcription factor 1)

Gene list: ncor
